Gene list: Maximal Midexpiratory Flow Rate
Species: Homo sapiens
Database: Harmonizome dataset dbGAP Gene-Trait Associations
Description: Measurement of rate of airflow over the middle half of a FORCED VITAL CAPACITY determination (from the 25 percent level to the 75 percent level). Common abbreviations are MMFR and FEF 25%-75%. (Experimental Factor Ontology, EFO_0004313)
Set type: trait
Association: gene-trait associations curated from genetic association studies
Measurement: genetic association by data aggregation from genome-wide association and other genetic association studies

Genes (13):
PTPRD, MTUS2, DNMT3B, KCNH5, ABCC9, TCF12, RPS6KA2, NID2, IL6R, KYAT3, LIPF, ATXN7, ZNF607
